ZNF71 (zinc finger protein 71)
Homo sapiens, ChEA3 tissue library, breast

Content: genes co-expressed with the factor in samples of this tissue

Co-expressed genes (300):
RP11-698E18.1, CRLF2, SMYD5, AC138517.6, AC097523.1, CCDC198, NFKBID, AC004076.7, PRKG2, UBASH3A, AGPAT4, TGM4, GAPDHP23, CRIP1P2, OR7E35P, LL22NC03-24A12.9, EI24P1, CENPVL1, RP11-141O19.1, RP11-25C15.1, SLC7A5P1, BNIP3P29, RP11-453D21.1, COPS8P2, PABPC1P10,
RP11-746P2.3, RP11-444K7.8, DYRK1B, RANP9, UBE2V2P2, AP000403.3, RPL7P28, NR1H3, PRR23A, RSL24D1P8, CTD-2560C21.1, CARM1LP, GOLGA6L11P, RP11-219H23.1, EPHB1, RSL24D1P9, CRIP1P4, RP11-520H14.1, MFRP, RPSAP75, BUD31P1, GARIN4, PRELID3BP11, AC092106.2, ADAMTSL1,
SERPINB11, GPR83, ZNF555, RP11-214O14.1, PURA, RP1-3E10.2, RPL7AP56, RPL7P45, RBMX2P3, FLG2, PEAK3, DAGLB, LHFPL1, CAPZA3, TMEM17, AC138035.3, R3HDM4, RP11-570J4.2, ZCWPW2, NYX, DMRTB1, RP11-531F16.3, OR4H12P, SRR, ADAM24P,
AC114814.2, PHOX2B, RP11-345P4.11, ECM1P2, U51561.1, CLRN2, OR7A18P, ACNATP, FGFR3P1, DRD3, RP11-20P5.2, POM121L10P, SHC1P1, NPAP1P6, IMP3P1, AC068831.12, RP11-158N24.1, CICP7, C10orf62, DUSP8P2, IZUMO1R, BMS1P8, ACTL7B, OR2P1P, RPSAP34,
RP5-998G20.1, CTD-2555K7.3, SPMAP1, DPEP3, KRT74, OR51S1, GAPDHP45, AC093166.2, KRT8P19, MTND2P17, MRPS21P2, OR10H1, IL17B, RP11-548K12.7, RPSAP66, SLC4A9, RP4-562J12.1, MUC17, RSL24D1P11, GOLGA8B, SLC25A36P1, DMC1, RUFY3, AC002523.1, CLEC9A,
SPAG4, LY6L, FGF6, RP1-159M24.1, MARK2P17, PLPP4, OR4A4P, GGTA2P, UBBP3, RFXAP, GNAT1, AC104131.1, DNAJB1P1, UGT2A2, CTD-2555K7.1, OR4B1, IFNLR1, RP11-963H1.1, MYCBP2, CH507-236L23.5, RP1-169K13.3, GOLGA6L16P, RP11-420L9.2, KB-1980E6.2, AC017078.1,
RP11-438P9.2, SPATA31F2P, TSR1, LA16C-60H5.7, SERPINA2, GYG1P1, AC062016.2, HMGN1P4, RPL34P29, RP11-492D6.3, OR2L1P, TAS1R2, NUS1P3, TAAR2, OR4G4P, CBFA2T2, PDE4C, KRTAP4-5, NFATC1, AC006130.4, ASIC2, KRT27, TNRC18P2, POM121L4P, RRP7A,
RP11-6B19.3, RP11-548K12.6, RPSAP35, RP11-351O2.2, POU5F1P6, RP11-510M2.7, RPL26P37, CTDP1, IFNA10, GLUD1P3, BCAR1P2, RP11-95M15.2, LGI3, AC111200.7, TMEM235, OR1A1, CCN6, RPL23AP94, HSP90B2P, RP11-959I15.1, SLAMF1, FATE1, RP11-831H9.11, ZAN, KRTAP5-5,
RP11-344N17.6, CTB-47B11.1, MAGEA10, ITPRIPL1, OR6J1, HMGB3P7, RSL24D1P3, MTND1P9, MATN4, RP11-417B4.3, NTSR2, PEX11G, INTS6P1, GAPDHP21, RP11-495P10.9, LRRC37A11P, HLA-J, AF238378.7, FAM133B, RP11-570G20.1, EIF4BP4, LDHAP2, CACTIN, ZNF136, RP11-395C3.1,
RP11-29B11.5, RP11-113A11.1, LYLDT1, CICP19, HIGD1AP14, AC006022.4, SLC9B1, IGHVII-78-1, RP13-672B3.5, AQP2, RP11-90E9.1, GLT6D1, XRCC6P3, ALG1L15P, GLTPD2, SLC11A2, SNTN, RPSAP55, AC013399.3, TMEM229A, NALF1, OR4A42P, SEPTIN14, SIT1, KRTAP10-3,
AC021016.7, FFAR4, MRGPRX3, RP11-810H18.1, OR2T27, SEC24B, PBX2P1, IL3, SALL4P6, RP11-525E9.1, FABP2, TUBB8P3, CTD-2090I13.3, RP11-94D20.1, RP11-424C20.2, RP11-288H12.3, TMEM97P1, RP11-116B19.2, KIR2DL2, CTB-52I2.4, CST13P, RP11-74C1.2, REG1B, BRPF1, RP11-170L3.4,
MTCO1P52, RP11-318G8.2, AL022578.1, CDNF, MAG, RP11-646I6.3, RFK, HERPUD2, OR51P1P, TTBK1, MPC1L, PRAMEF19, RPSAP15, RPL12P27, CTD-3105H18.18, LCN9, RPL18AP16, API5P1, SLC36A3, RP11-1360M22.2, AC104308.2, RP11-457I16.4, AC009518.2, ZNF299P, ADAD1
